Cdk-activating kinase-xeroderma pigmentosum d complex (CAK-XPD)
Drosophila melanogaster, FlyBase gene groups

Identifier: FBgg0000354

Members (4):
Xpd, CycH, Mat1, Cdk7
